Apoptosis suppressors, FerrDb: gene and evidence
Organism: Homo sapiens

MDM2: GOBP: negative regulation of apoptotic process [MDM2 inhibits Apoptosis; go]
GAS6: GOBP: negative regulation of apoptotic process [GAS6 inhibits Apoptosis; go]
MPO: GOBP: negative regulation of apoptotic process [MPO inhibits Apoptosis; go]
FZD3: GOBP: negative regulation of apoptotic process [FZD3 inhibits Apoptosis; go]
FCMR: GOBP: negative regulation of apoptotic process [FCMR inhibits Apoptosis; go]
RRM2B: GOBP: negative regulation of apoptotic process [RRM2B inhibits Apoptosis; go]
SLC25A5: GOBP: negative regulation of apoptotic process [SLC25A5 inhibits Apoptosis; go]
JAK2: GOBP: negative regulation of apoptotic process [JAK2 inhibits Apoptosis; go]
PRKCG: GOBP: negative regulation of apoptotic process [PRKCG inhibits Apoptosis; go]
SERPINB2: GOBP: negative regulation of apoptotic process [SERPINB2 inhibits Apoptosis; go]
IL4: GOBP: negative regulation of apoptotic process [IL4 inhibits Apoptosis; go]
FKBP8: GOBP: negative regulation of apoptotic process [FKBP8 inhibits Apoptosis; go]
SCRT2: GOBP: negative regulation of apoptotic process [SCRT2 inhibits Apoptosis; go]
BFAR: GOBP: negative regulation of apoptotic process [BFAR inhibits Apoptosis; go]
CCND2: GOBP: negative regulation of apoptotic process [CCND2 inhibits Apoptosis; go]
FOXQ1: GOBP: negative regulation of apoptotic process [FOXQ1 inhibits Apoptosis; go]
RPS6KB1: GOBP: negative regulation of apoptotic process [RPS6KB1 inhibits Apoptosis; go]
IER3: GOBP: negative regulation of apoptotic process [IER3 inhibits Apoptosis; go]
SH3RF1: GOBP: negative regulation of apoptotic process [SH3RF1 inhibits Apoptosis; go]
MTRNR2L10: GOBP: negative regulation of apoptotic process [MTRNR2L10 inhibits Apoptosis; go]
BCL6: GOBP: negative regulation of apoptotic process [BCL6 inhibits Apoptosis; go]
NDUFAF4: GOBP: negative regulation of apoptotic process [NDUFAF4 inhibits Apoptosis; go]
CD38: GOBP: negative regulation of apoptotic process [CD38 inhibits Apoptosis; go]
CDKN2D: GOBP: negative regulation of apoptotic process [CDKN2D inhibits Apoptosis; go]
ANGPTL4: GOBP: negative regulation of apoptotic process [ANGPTL4 inhibits Apoptosis; go]
